microRNA set: negative regulation of microglial cell activation
Species: Homo sapiens
Database: miEAA, miRPathDB GO Biological process mature

microRNAs (1):
- hsa-miR-605-5p
